LIDOFLAZINE CTD 00006208
Homo sapiens, Enrichr library DSigDB

Set type: genes related to a drug: targets, kinase assay hits, perturbation signatures and literature links
Resource: http://tanlab.ucdenver.edu/DSigDB/DSigDBv1.0/

Genes (11):
- APAF1 (apoptotic peptidase activating factor 1)
- ABCB1 (ATP binding cassette subfamily B member 1)
- SLC29A1 (solute carrier family 29 member 1 (Augustine blood group))
- CYP2D6 (cytochrome P450 family 2 subfamily D member 6 (gene/pseudogene))
- MDM2 (MDM2 proto-oncogene)
- DRD1 (dopamine receptor D1)
- TDP1 (tyrosyl-DNA phosphodiesterase 1)
- MDM4 (MDM4 regulator of p53)
- KCNH2 (potassium voltage-gated channel subfamily H member 2)
- IL1B (interleukin 1 beta)
- DRD3 (dopamine receptor D3)
